cartilage-hair hypoplasia
Homo sapiens, Alliance of Genome Resources disease annotations

An ectodermal dysplasia characterized by short-limbed short stature and fine, sparse hair that has material basis in homozygous or compound heterozygous mutation in the RMRP gene on chromosome 9p13.3.

Identifier: DOID:14773
Synonyms: cartilage hair syndrome; CHH; McKusick metaphyseal chondrodysplasia syndrome; metaphyseal chondrodysplasia, McKusick type; metaphyseal chondrodysplasia, recessive type
Parent terms: is a autosomal recessive disease; is a Hirschsprung's disease; is a ectodermal dysplasia; is a osteochondrodysplasia; is a primary immunodeficiency disease
Evidence codes: IAGP association of genotype and phenotype

Associated genes (1):
- RMRP (RNA component of mitochondrial RNA processing endoribonuclease): implicated, IAGP
